# Dendritic microtubule

Organism: Homo sapiens
Source: Enrichr library Jensen COMPARTMENTS
Set type: proteins located in a subcellular compartment
Resource: http://compartments.jensenlab.org/

Genes (50):
- KIF1A (kinesin family member 1A)
- YWHAQ (tyrosine 3-monooxygenase/tryptophan 5-monooxygenase activation protein theta)
- FERMT1 (FERM domain containing kindlin 1)
- MAP1A (microtubule associated protein 1A)
- DCLK1 (doublecortin like kinase 1)
- STAU1 (staufen double-stranded RNA binding protein 1)
- MAPT (microtubule associated protein tau)
- AKAP1 (A-kinase anchoring protein 1)
- BBS1 (Bardet-Biedl syndrome 1)
- STMN1 (stathmin 1)
- PTPN13 (protein tyrosine phosphatase non-receptor type 13)
- FSCN1 (fascin actin-bundling protein 1)
- AKAP5 (A-kinase anchoring protein 5)
- NTRK2 (neurotrophic receptor tyrosine kinase 2)
- SV2A (synaptic vesicle glycoprotein 2A)
- RAB6A (RAB6A, member RAS oncogene family)
- GPHN (gephyrin)
- CFAP97 (cilia and flagella associated protein 97)
- DLG2 (discs large MAGUK scaffold protein 2)
- BBS4 (Bardet-Biedl syndrome 4)
- KHDRBS1 (KH RNA binding domain containing, signal transduction associated 1)
- HSA-MIR-146A-5P
- SPAST (spastin)
- KIF21B (kinesin family member 21B)
- MAP2 (microtubule associated protein 2)
- GRM5 (glutamate metabotropic receptor 5)
- GRM1 (glutamate metabotropic receptor 1)
- NUMA1 (nuclear mitotic apparatus protein 1)
- YIF1B (Yip1 interacting factor homolog B, membrane trafficking protein)
- TTLL6 (tubulin tyrosine ligase like 6)
- PRKAR2B (protein kinase cAMP-dependent type II regulatory subunit beta)
- FRMPD2 (FERM and PDZ domain containing 2)
- KIF23 (kinesin family member 23)
- YIPF5 (Yip1 domain family member 5)
- MAP1B (microtubule associated protein 1B)
- MARK2 (microtubule affinity regulating kinase 2)
- MAPRE3 (microtubule associated protein RP/EB family member 3)
- SLC9A1 (solute carrier family 9 member A1)
- KIF21A (kinesin family member 21A)
- KIF5B (kinesin family member 5B)
- FERMT2 (FERM domain containing kindlin 2)
- KLC1 (kinesin light chain 1)
- CRIPT (CXXC repeat containing interactor of PDZ3 domain)
- FADS1 (fatty acid desaturase 1)
- DMPK (DM1 protein kinase)
- HSPA1A (heat shock protein family A (Hsp70) member 1A)
- KIF11 (kinesin family member 11)
- STMN2 (stathmin 2)
- FSCN3 (fascin actin-bundling protein 3)
- TTL (tubulin tyrosine ligase)
